# Respiratory horizontal basal cell, Olfactory neuroepithelium

Organism: Homo sapiens
Source: CellMarker 2.0
Tissue: Olfactory neuroepithelium
Condition: normal

Marker genes (3):
- KRT5 (keratin 5): experiment (PMID 32066986)
- SOX2 (SRY-box transcription factor 2): experiment (PMID 32066986)
- TP63 (tumor protein p63): experiment (PMID 32066986)

Papers: Single cell analysis of olfactory neurogenesis and differentiation in adult humans. Nature neuroscience 2020 (PMID 32066986)
